DUTASTERIDE
Homo sapiens, DGIdb

Targets (4):
- AR (androgen receptor): DTC
- SRD5A1 (steroid 5 alpha-reductase 1): inhibitor; ChEMBL, TEND, TdgClinicalTrial
- SRD5A2 (steroid 5 alpha-reductase 2): inhibitor; ChEMBL, TEND, TdgClinicalTrial
- SRD5A3 (steroid 5 alpha-reductase 3): inhibitor; ChEMBL
